# Pseudohypoaldosteronism

Organism: Homo sapiens
Source: Harmonizome dataset CTD Gene-Disease Associations
Set type: disease
Association: gene-disease associations by manual literature curation
Measurement: association by literature curation

Genes (11):
- SCNN1B (sodium channel epithelial 1 subunit beta)
- NR3C2 (nuclear receptor subfamily 3 group C member 2)
- GNAS-AS1 (GNAS antisense RNA 1)
- SCNN1G (sodium channel epithelial 1 subunit gamma)
- WNK1 (WNK lysine deficient protein kinase 1)
- GNAS (GNAS complex locus)
- WNK4 (WNK lysine deficient protein kinase 4)
- KLHL3 (kelch like family member 3)
- PHA2A (Pseudohypoaldosteronism type II (gene A))
- SCNN1A (sodium channel epithelial 1 subunit alpha)
- STX16 (syntaxin 16)

Link: http://ctdbase.org/detail.go?type=disease&acc=MESH:D011546
